Organism: Caenorhabditis elegans
Source: Alliance of Genome Resources disease annotations
Evidence codes: IEA electronic annotation

Associated genes (14):
- rpl-18 (Large ribosomal subunit protein eL18): implicated via orthology, IEA based on rpl18 (Dre)
- rpl-11.1 (Large ribosomal subunit protein uL5A): implicated via orthology, IEA based on rpl11 (Dre)
- T26G10.3 (Small ribosomal subunit protein eS24): implicated via orthology, IEA based on rps24 (Dre)
- rps-20 (Small ribosomal subunit protein uS10): implicated via orthology, IEA based on RPS20 (Sce)
- rpl-11.2 (Large ribosomal subunit protein uL5B): implicated via orthology, IEA based on rpl11 (Dre)
- C09D4.1 (putative MFS-type transporter C09D4.1): implicated via orthology, IEA based on Flvcr1 (Mmu)
- rps-17 (Small ribosomal subunit protein eS17): implicated via orthology, IEA based on zgc:114188 (Dre)
- rpsa-1 (Small ribosomal subunit protein uS2): implicated via orthology, IEA based on Rpsa (Mmu)
- rps-26 (Small ribosomal subunit protein eS26): implicated via orthology, IEA based on RpS26 (Dme)
- rpl-8 (Large ribosomal subunit protein uL2): implicated via orthology, IEA based on RPL2A (Sce), RPL2B (Sce)
- rpl-35A (Large ribosomal subunit protein eL33): implicated via orthology, IEA based on RPL33A (Sce)
- rpl-5 (Large ribosomal subunit protein uL18): implicated via orthology, IEA based on rpl5a (Dre)
- rps-24 (Small ribosomal subunit protein eS24): implicated via orthology, IEA based on rps24 (Dre)
- rps-19 (Small ribosomal subunit protein eS19): implicated via orthology, IEA based on RPS19 (Hsa), rps19 (Dre)

Further genes annotated to more specific terms (11):
- rpl-15 (Large ribosomal subunit protein eL15)
- rpl-26 (Large ribosomal subunit protein uL24)
- rpl-27 (Large ribosomal subunit protein eL27)
- rpl-35 (Large ribosomal subunit protein uL29)
- rps-10 (Plectin/eS10 N-terminal domain-containing protein)
- rps-15A (Ribosomal Protein, Small subunit)
- rps-27 (Small ribosomal subunit protein eS27)
- rps-28 (Small ribosomal subunit protein eS28)
- rps-29 (Small ribosomal subunit protein uS14)
- rps-7 (Small ribosomal subunit protein eS7)
- tsr-2 (Pre-rRNA-processing protein TSR2 homolog)

Disease: Diamond-Blackfan anemia
A pure red-cell aplasia that is characterized by anemia (low red blood cell counts) with decreased erythroid progenitors in the bone marrow and has material basis insufficient levels of red blood cells due to bone marrow dysfunction.
Identifier: DOID:1339
Synonyms: Aase syndrome; BDS; Blackfan Diamond disease; Blackfan Diamond syndrome; chronic congenital agenerative anemia; chronic congenital aregenerative anemia
Parent terms: is a pure red-cell aplasia
Child terms with annotated genes: Diamond-Blackfan anemia 7 (2); Diamond-Blackfan anemia 6 (1); Diamond-Blackfan anemia 17 (1); Diamond-Blackfan anemia 8 (1); Diamond-Blackfan anemia 12 (1); Diamond-Blackfan anemia 5 (1); Diamond-Blackfan anemia 9 (1); Diamond-Blackfan anemia 19 (1); Diamond-Blackfan anemia 3 (2); Diamond-Blackfan anemia 10 (1); Diamond-Blackfan anemia 13 (1); Diamond-Blackfan anemia 4 (1); Diamond-Blackfan anemia 20 (1); Diamond-Blackfan anemia 11 (1); Diamond-Blackfan anemia 16 (1); Diamond-Blackfan anemia 15 with mandibulofacial dysostosis (1); Diamond-Blackfan anemia 1 (1); Diamond-Blackfan anemia 18 (1); Diamond-Blackfan anemia 14 with mandibulofacial dysostosis (1)
